Organism: Mus musculus
Source: SMPDB, Enrichment Map gene sets
Note: members projected from human orthologs

Genes (25):
- Drd1 (dopamine receptor D1)
- Cacnb1 (calcium channel, voltage-dependent, beta 1 subunit)
- Grin2a (glutamate receptor, ionotropic, NMDA2A (epsilon 1))
- Pomc (pro-opiomelanocortin-alpha)
- Kcnd2 (potassium voltage-gated channel, Shal-related family, member 2)
- Atp1a1 (ATPase, Na+/K+ transporting, alpha 1 polypeptide)
- Htr1a (5-hydroxytryptamine (serotonin) receptor 1A)
- Cacna2d2 (calcium channel, voltage-dependent, alpha 2/delta subunit 2)
- Atp1a2 (ATPase, Na+/K+ transporting, alpha 2 polypeptide)
- Scn10a (sodium channel, voltage-gated, type X, alpha)
- Atp1b1 (ATPase, Na+/K+ transporting, beta 1 polypeptide)
- Atp1b2 (ATPase, Na+/K+ transporting, beta 2 polypeptide)
- Adra1a (adrenergic receptor, alpha 1a)
- Chrnb2 (cholinergic receptor nicotinic beta 2 subunit)
- Atp1a3 (ATPase, Na+/K+ transporting, alpha 3 polypeptide)
- Slc6a4 (solute carrier family 6 (neurotransmitter transporter, serotonin), member 4)
- Grin1 (glutamate receptor, ionotropic, NMDA1 (zeta 1))
- Chrna4 (cholinergic receptor, nicotinic, alpha polypeptide 4)
- Scn1b (sodium channel, voltage-gated, type I, beta)
- Oprm1 (opioid receptor, mu 1)
- Pcsk2 (proprotein convertase subtilisin/kexin type 2)
- Slc6a2 (solute carrier family 6 (neurotransmitter transporter, noradrenalin), member 2)
- Slc6a3 (solute carrier family 6 (neurotransmitter transporter, dopamine), member 3)
- Atp1b3 (ATPase, Na+/K+ transporting, beta 3 polypeptide)
- Cacna1a (calcium channel, voltage-dependent, P/Q type, alpha 1A subunit)

Pathway: Oxycodone Action Pathway
Identifier: SMP0000409
